# Giant axonal neuropathy

Organism: Homo sapiens
Source: Enrichr library Rare Diseases GeneRIF Gene Lists
Set type: genes associated with a disease
Resource: https://www.ncbi.nlm.nih.gov/gene/about-generif

Genes (11):
- BAG3 (BAG cochaperone 3)
- DCAF8 (DDB1 and CUL4 associated factor 8)
- GAN (gigaxonin)
- KLHL7 (kelch like family member 7)
- LRSAM1 (leucine rich repeat and sterile alpha motif containing 1)
- MAP1S (microtubule associated protein 1S)
- NEFL (neurofilament light chain)
- PANK2 (pantothenate kinase 2)
- TBCB (tubulin folding cofactor B)
- TBCE (tubulin folding cofactor E)
- VIM (vimentin)
